Organism: Xenopus laevis
Source: Gene Ontology annotations
Aspect: molecular function
Evidence codes: IEA electronic annotation

Genes annotated directly (1):
- coq7.L (coenzyme Q7 homolog, ubiquinone L homeolog): enables, IEA

GO term: 3-demethoxyubiquinol 3-hydroxylase activity
Catalysis of the reaction: a 6-methoxy-3-methyl-2-all-trans-polyprenyl-1,4-benzoquinol + donor-H2 + O2 = acceptor + a 3-demethylubiquinol + H2O.
Identifier: GO:0008682
Parent terms: is a monooxygenase activity; is a oxidoreductase activity, acting on paired donors, with incorporation or reduction of molecular oxygen
